Organism: Homo sapiens
Source: miEAA, miRTarBase mature

microRNAs (3):
- hsa-miR-17-5p
- hsa-miR-20a-5p
- hsa-miR-26b-5p

microRNA set: PTPRO
